Organism: Rattus norvegicus
Source: Gene Ontology annotations
Aspect: cellular component
Evidence codes: IBA biological aspect of ancestor; IEA electronic annotation; ISO sequence orthology

Genes annotated directly (3):
- Eif2s1: part of, IBA
- Eif1: part of, ISO
- Eif1ax: part of, ISO

Genes annotated directly: part of, IEA (15):
Dcdc2b, Eif3a, Eif3b, Eif3c, Eif3d, Eif3e, Eif3el1, Eif3f, Eif3g, Eif3h, Eif3i, Eif3j, Eif3k, Eif3l, Eif3m

GO term: eukaryotic 48S preinitiation complex
The protein-ribosome-tRNA complex that has just recognized the start codon of a capped mRNA. It is composed of the small ribosomal subunit, eukaryote initiation factors (eIF) eIF3 complex, eIF1, eIF1A, eIF2-GDP, eIF4 complex and initiatior-methionine-tRNA. Recognition of the start codon triggers downstream steps in the pathway, including eIF1 dissociation; Pi release from eIF2; and conversion to the closed, scanning-arrested conformation of the PIC.
Identifier: GO:0033290
Synonyms: eukaryotic 48S pre-initiation complex
Parent terms: is a cytosolic translation preinitiation complex
